# Bupranolol Action Pathway

Organism: Mus musculus
Source: SMPDB, Enrichment Map gene sets
Note: members projected from human orthologs

Genes (40):
- Abcc8 (ATP-binding cassette, sub-family C member 8)
- Abcc9 (ATP-binding cassette, sub-family C member 9)
- Adrb1 (adrenergic receptor, beta 1)
- Atp1a1 (ATPase, Na+/K+ transporting, alpha 1 polypeptide)
- Atp1a2 (ATPase, Na+/K+ transporting, alpha 2 polypeptide)
- Atp1a3 (ATPase, Na+/K+ transporting, alpha 3 polypeptide)
- Atp1b1 (ATPase, Na+/K+ transporting, beta 1 polypeptide)
- Atp1b2 (ATPase, Na+/K+ transporting, beta 2 polypeptide)
- Atp1b3 (ATPase, Na+/K+ transporting, beta 3 polypeptide)
- Atp2a2 (ATPase, Ca++ transporting, cardiac muscle, slow twitch 2)
- Cacna1c (calcium channel, voltage-dependent, L type, alpha 1C subunit)
- Cacna1g (calcium channel, voltage-dependent, T type, alpha 1G subunit)
- Cacna1h (calcium channel, voltage-dependent, T type, alpha 1H subunit)
- Cacna2d2 (calcium channel, voltage-dependent, alpha 2/delta subunit 2)
- Cacnb1 (calcium channel, voltage-dependent, beta 1 subunit)
- Chrm2 (cholinergic receptor, muscarinic 2, cardiac)
- Dlg1 (discs large MAGUK scaffold protein 1)
- Hcn4 (hyperpolarization-activated, cyclic nucleotide-gated K+ 4)
- Kcna5 (potassium voltage-gated channel, shaker-related subfamily, member 5)
- Kcnd3 (potassium voltage-gated channel, Shal-related family, member 3)
- Kcne1 (potassium voltage-gated channel, Isk-related subfamily, member 1)
- Kcne2 (potassium voltage-gated channel, Isk-related subfamily, gene 2)
- Kcnh2 (potassium voltage-gated channel, subfamily H (eag-related), member 2)
- Kcnj11 (potassium inwardly rectifying channel, subfamily J, member 11)
- Kcnj2 (potassium inwardly-rectifying channel, subfamily J, member 2)
- Kcnj3 (potassium inwardly-rectifying channel, subfamily J, member 3)
- Kcnj4 (potassium inwardly-rectifying channel, subfamily J, member 4)
- Kcnj5 (potassium inwardly-rectifying channel, subfamily J, member 5)
- Kcnj8 (potassium inwardly-rectifying channel, subfamily J, member 8)
- Kcnk1 (potassium channel, subfamily K, member 1)
- Kcnq1 (potassium voltage-gated channel, subfamily Q, member 1)
- Prkaca (protein kinase, cAMP dependent, catalytic, alpha)
- Prkar1a (protein kinase, cAMP dependent regulatory, type I, alpha)
- Ryr2 (ryanodine receptor 2, cardiac)
- Scn5a (sodium channel, voltage-gated, type V, alpha)
- Slc8a1 (solute carrier family 8 (sodium/calcium exchanger), member 1)
- Snta1 (syntrophin, acidic 1)
- Sntb1 (syntrophin, basic 1)
- Sntb2 (syntrophin, basic 2)
- Tpm2 (tropomyosin 2, beta)

Identifier: SMP0000670
